Organism: Homo sapiens
Source: Rat Genome Database disease ontology annotations
Evidence codes: EXP inferred from experiment; IAGP association of genotype and phenotype

Genes annotated directly (2):
- SELENON (selenoprotein N): IAGP from ClinVar; IAGP from ClinVar PMID:12192640
- TPM3 (tropomyosin 3): EXP from CTD; IAGP from ClinVar; IAGP from OMIM; 10 more

Disease: congenital myopathy 4B
A congenital myopathy that is characterized by the onset of muscle weakness in infancy or early childhood and that has material basis in homozygous or compound heterozygous mutation in the alpha-tropomyosin-3 gene (TPM3) on chromosome 1q21.
Identifier: DOID:0110926
Synonyms: autosomal recessive congenital myopathy 4B; cap myopathy, TPM3-related; CMYO4B; CMYP4B; NEM1; nemaline myopathy 1
Parent terms: is a autosomal recessive disease; is a congenital myopathy; is a nemaline myopathy
